# branched-chain 2-oxo acid dehydrogenase activity

Organism: Arabidopsis thaliana
Source: Gene Ontology annotations
Aspect: molecular function
Evidence codes: IEA electronic annotation; ISS sequence or structural similarity

Catalysis of the reaction: N(6)-[(R)-lipoyl]-L-lysyl-[dihydrolipoyllysine-residue (2-methylpropanoyl)transferase] + 3-methyl-2-oxobutanoate + H+ = N(6)-[(R)-S(8)-2-methylpropanoyldihydrolipoyl]-L-lysyl-[dihydrolipoyllysine-residue (2-methylpropanoyl)transferase] + CO2. Also acts on 4-methyl-2-oxopentanoate and (S)-3-methyl-2-oxopentanoate, so that it acts on the 2-oxo acids that derive from the action of transaminases on valine, leucine and isoleucine.

Genes annotated directly (4):
- AT1G21400 (thiamine diphosphate-binding fold (THDP-binding) superfamily protein): enables, IEA
- AT5G09300 (thiamine diphosphate-binding fold (THDP-binding) superfamily protein): enables, IEA
- BCDH BETA1 (branched-chain alpha-keto acid decarboxylase E1 beta subunit): enables, IEA; ISS
- DIN4 (Transketolase family protein): enables, IEA; ISS

Identifier: GO:0003863
Parent terms: is a oxidoreductase activity, acting on the aldehyde or oxo group of donors, disulfide as acceptor
